Kinase: LATS1 (large tumor suppressor kinase 1)
Organism: Homo sapiens
Source: KEA3, HIPPIE library
Content: binding partners from HIPPIE

Interacting proteins (110):
AAVS1, ACTC1, AJUBA, ALPP, AMOT, AMOTL1, ANAPC1, APP, ASS1, AURKB, CAV1, CBY2, CCP110, CDC26, CDK1, CDK2, CEP131, CEP152, CEP192, CEP76, CGN, CNTROB, CUL4A, DCAF1, DCUN1D1,
DNAJC11, ESR1, FOXL2, FSD2, GOLGA2, HSP90AA1, HSP90AB1, HTRA2, ITCH, KATNA1, KIAA1549, KIRREL1, LATS1, LATS2, LDOC1, LIMD1, LIMK1, LRRK2, LZTS2, MAGI1, MAGI3, MARK1, MAST2, MDM2, MOAP1,
MOB1A, MOB1B, MOB3A, MOB3B, MOB4, MYC, NEDD4, NF2, NINL, NPHP4, NUAK1, NUAK2, OFD1, PABPC1P2, PALS1, PARD3, PATJ, PJA2, PKP4, PLK1, PPP1CA, PPP1CC, PPP1R12A, PPP1R13B, PPP6R3,
PTEN, PTPN13, PTPN14, RAB35, RAC1, RAF1, RASSF1, SAV1, SCRIB, SEC16A, SIAH2, SIPA1L2, SMURF2, SRC, SSX2IP, STK11, STK3, STK4, TAFAZZIN, TFIP11, TJP2, TNFAIP8, TRAF1, UBE2I, USP9X,
WTIP, WWC1, WWC2, WWC3, WWOX, WWP1, WWTR1, XIAP, YAP1, ZYX
